positive regulation of cartilage condensation (GO:1902027)
Gallus gallus, miEAA, GO Annotations indirect mature

microRNAs (1):
gga-miR-221-3p
